Organism: Homo sapiens
Source: miEAA, GO Annotations indirect mature

microRNAs (387):
hsa-miR-181b-5p, hsa-miR-620, hsa-miR-1255a, hsa-miR-17-5p, hsa-miR-150-3p, hsa-miR-486-3p, hsa-miR-3929, hsa-miR-6740-3p, hsa-miR-4306, hsa-miR-548j-5p, hsa-miR-215-5p, hsa-miR-6133, hsa-miR-5197-5p, hsa-miR-186-3p, hsa-miR-19b-3p, hsa-miR-219b-3p, hsa-miR-504-3p, hsa-miR-1909-3p, hsa-miR-7155-3p, hsa-miR-4295, hsa-miR-301b-3p, hsa-miR-548as-5p, hsa-miR-92a-1-5p, hsa-miR-151a-5p, hsa-miR-4768-3p,
hsa-miR-100-5p, hsa-miR-145-5p, hsa-miR-1-3p, hsa-miR-18a-5p, hsa-miR-19a-3p, hsa-miR-5693, hsa-miR-548b-5p, hsa-miR-223-3p, hsa-miR-4276, hsa-miR-148a-3p, hsa-miR-4795-5p, hsa-miR-5582-5p, hsa-miR-7110-5p, hsa-miR-6882-5p, hsa-miR-296-3p, hsa-miR-1225-3p, hsa-miR-4323, hsa-miR-429, hsa-miR-5703, hsa-miR-6752-5p, hsa-miR-3064-5p, hsa-miR-7160-5p, hsa-miR-421, hsa-miR-3605-5p, hsa-miR-8068,
hsa-miR-548aq-5p, hsa-miR-491-5p, hsa-miR-124-3p, hsa-miR-6504-3p, hsa-miR-6787-3p, hsa-miR-663a, hsa-miR-1296-3p, hsa-miR-2467-3p, hsa-miR-7150, hsa-miR-6890-3p, hsa-miR-548d-5p, hsa-miR-26a-1-3p, hsa-miR-1468-3p, hsa-miR-7151-3p, hsa-miR-181c-5p, hsa-miR-1226-3p, hsa-miR-4271, hsa-miR-20a-5p, hsa-miR-378a-5p, hsa-miR-1227-3p, hsa-miR-1255b-5p, hsa-miR-548x-5p, hsa-miR-323a-3p, hsa-miR-7112-3p, hsa-miR-548c-5p,
hsa-miR-622, hsa-miR-5702, hsa-miR-193b-3p, hsa-miR-383-5p, hsa-miR-4262, hsa-miR-4770, hsa-miR-24-3p, hsa-miR-4261, hsa-miR-4478, hsa-miR-218-5p, hsa-miR-4725-3p, hsa-miR-548aw, hsa-miR-15a-5p, hsa-miR-6825-5p, hsa-miR-3691-3p, hsa-miR-638, hsa-miR-519c-3p, hsa-miR-548ae-5p, hsa-miR-6507-5p, hsa-miR-106a-5p, hsa-miR-6803-5p, hsa-miR-548am-5p, hsa-miR-5695, hsa-miR-4789-3p, hsa-miR-3145-5p,
hsa-miR-125b-5p, hsa-miR-6749-3p, hsa-miR-5186, hsa-miR-15b-5p, hsa-miR-8085, hsa-miR-4434, hsa-miR-3123, hsa-miR-513b-3p, hsa-miR-6778-5p, hsa-let-7g-5p, hsa-miR-543, hsa-miR-519b-3p, hsa-miR-205-3p, hsa-miR-4722-5p, hsa-miR-660-3p, hsa-miR-4999-3p, hsa-miR-4728-5p, hsa-miR-4516, hsa-miR-6875-3p, hsa-miR-646, hsa-miR-4747-3p, hsa-miR-138-5p, hsa-miR-5694, hsa-miR-362-3p, hsa-miR-6883-5p,
hsa-miR-3065-5p, hsa-miR-548ak, hsa-miR-508-5p, hsa-miR-192-5p, hsa-miR-466, hsa-miR-1285-3p, hsa-miR-3680-5p, hsa-miR-1304-3p, hsa-miR-374a-5p, hsa-miR-8485, hsa-miR-3682-3p, hsa-miR-10a-5p, hsa-miR-548ap-5p, hsa-miR-6797-5p, hsa-miR-6127, hsa-miR-155-3p, hsa-miR-550b-2-5p, hsa-miR-30a-5p, hsa-miR-182-5p, hsa-miR-3612, hsa-miR-200a-3p, hsa-miR-548w, hsa-miR-6838-5p, hsa-miR-4430, hsa-miR-18b-5p,
hsa-miR-6511a-5p, hsa-miR-1279, hsa-miR-28-3p, hsa-miR-548y, hsa-miR-34a-5p, hsa-miR-498-5p, hsa-miR-3144-3p, hsa-miR-1266-5p, hsa-miR-3161, hsa-miR-6761-5p, hsa-miR-519a-3p, hsa-miR-4772-3p, hsa-miR-3135b, hsa-miR-3133, hsa-miR-5196-3p, hsa-miR-139-3p, hsa-miR-18a-3p, hsa-miR-532-5p, hsa-miR-6880-5p, hsa-miR-4695-3p, hsa-miR-454-3p, hsa-miR-6840-3p, hsa-miR-4672, hsa-miR-497-5p, hsa-miR-766-3p,
hsa-miR-329-3p, hsa-miR-324-5p, hsa-miR-122-5p, hsa-miR-6516-3p, hsa-miR-92a-3p, hsa-miR-375-3p, hsa-miR-4438, hsa-miR-99b-5p, hsa-miR-6776-3p, hsa-miR-1247-3p, hsa-miR-130b-3p, hsa-miR-5587-3p, hsa-miR-4531, hsa-miR-548n, hsa-miR-548i, hsa-miR-125b-1-3p, hsa-miR-377-3p, hsa-miR-28-5p, hsa-miR-548an, hsa-miR-1306-5p, hsa-miR-4524a-5p, hsa-miR-410-3p, hsa-miR-6083, hsa-miR-181a-5p, hsa-miR-3977,
hsa-miR-6751-5p, hsa-miR-101-3p, hsa-miR-518c-3p, hsa-miR-185-5p, hsa-miR-4477a, hsa-miR-1972, hsa-miR-486-5p, hsa-miR-181d-5p, hsa-miR-548ay-5p, hsa-miR-130a-3p, hsa-miR-548f-5p, hsa-miR-4793-3p, hsa-miR-106b-5p, hsa-miR-665, hsa-miR-26a-5p, hsa-miR-224-5p, hsa-miR-214-3p, hsa-miR-8071, hsa-miR-214-5p, hsa-miR-376c-3p, hsa-miR-4659a-3p, hsa-miR-4712-3p, hsa-miR-4649-3p, hsa-miR-6742-5p, hsa-miR-513a-5p,
hsa-miR-125a-5p, hsa-miR-4650-5p, hsa-miR-302f, hsa-miR-4659b-3p, hsa-miR-935, hsa-miR-548aj-5p, hsa-miR-4286, hsa-miR-4695-5p, hsa-miR-320a-3p, hsa-miR-6893-5p, hsa-miR-3151-5p, hsa-miR-4252, hsa-miR-4733-3p, hsa-miR-30e-5p, hsa-miR-937-5p, hsa-miR-512-5p, hsa-miR-503-5p, hsa-miR-4735-3p, hsa-miR-6760-5p, hsa-miR-548ar-5p, hsa-miR-605-5p, hsa-miR-5193, hsa-miR-143-3p, hsa-miR-204-5p, hsa-miR-2053,
hsa-miR-492, hsa-miR-6074, hsa-miR-6766-5p, hsa-miR-26b-5p, hsa-miR-505-5p, hsa-miR-4758-3p, hsa-miR-1207-5p, hsa-miR-4763-3p, hsa-miR-203a-3p, hsa-miR-195-5p, hsa-miR-3666, hsa-miR-6842-5p, hsa-miR-455-3p, hsa-miR-5584-5p, hsa-miR-6129, hsa-let-7f-5p, hsa-miR-2110, hsa-miR-301a-3p, hsa-miR-6884-5p, hsa-miR-6130, hsa-miR-374b-5p, hsa-miR-383-3p, hsa-miR-424-5p, hsa-miR-1270, hsa-miR-222-3p,
hsa-miR-27a-3p, hsa-miR-1233-5p, hsa-miR-4644, hsa-miR-4537, hsa-miR-6746-5p, hsa-miR-6771-5p, hsa-miR-548q, hsa-miR-3620-3p, hsa-miR-548o-5p, hsa-miR-6796-5p, hsa-miR-128-3p, hsa-miR-548ad-5p, hsa-miR-2113, hsa-miR-612, hsa-miR-1182, hsa-miR-559, hsa-miR-300, hsa-miR-149-3p, hsa-miR-4447, hsa-miR-216a-3p, hsa-miR-6722-3p, hsa-miR-25-3p, hsa-miR-221-3p, hsa-miR-194-3p, hsa-miR-1827,
hsa-miR-4756-3p, hsa-miR-6759-3p, hsa-miR-5003-5p, hsa-miR-30b-5p, hsa-miR-650, hsa-miR-10b-5p, hsa-miR-4801, hsa-miR-3652, hsa-miR-485-5p, hsa-miR-200c-3p, hsa-miR-4472, hsa-miR-4465, hsa-miR-1252-3p, hsa-miR-200b-5p, hsa-miR-16-5p, hsa-miR-330-3p, hsa-miR-5007-3p, hsa-miR-6731-5p, hsa-miR-423-5p, hsa-miR-505-3p, hsa-miR-30d-5p, hsa-miR-4510, hsa-miR-1297, hsa-miR-6721-5p, hsa-miR-3681-3p,
hsa-miR-494-3p, hsa-miR-200b-3p, hsa-miR-6760-3p, hsa-miR-30c-5p, hsa-miR-1228-3p, hsa-miR-548ab, hsa-miR-1249-5p, hsa-miR-150-5p, hsa-miR-432-5p, hsa-miR-8070, hsa-miR-4731-3p, hsa-miR-106a-3p, hsa-miR-6785-5p, hsa-miR-6736-3p, hsa-miR-4803, hsa-miR-1910-3p, hsa-miR-1264, hsa-miR-3136-3p, hsa-miR-200a-5p, hsa-miR-940, hsa-miR-7153-3p, hsa-miR-99a-5p, hsa-miR-190a-3p, hsa-miR-608, hsa-miR-101-5p,
hsa-miR-6780b-5p, hsa-miR-3646, hsa-miR-615-3p, hsa-miR-6808-5p, hsa-miR-6835-5p, hsa-miR-7703, hsa-miR-4736, hsa-miR-335-5p, hsa-miR-548h-5p, hsa-miR-155-5p, hsa-miR-4524b-5p, hsa-miR-504-5p, hsa-miR-3919, hsa-miR-6756-5p, hsa-miR-4682, hsa-miR-3529-3p, hsa-miR-595, hsa-miR-548bb-5p, hsa-miR-5697, hsa-miR-519d-5p, hsa-miR-548a-5p, hsa-miR-3942-3p, hsa-miR-572, hsa-miR-197-3p, hsa-miR-4651,
hsa-miR-4697-3p, hsa-miR-422a, hsa-miR-346, hsa-miR-3941, hsa-miR-92a-2-5p, hsa-miR-603, hsa-miR-548g-5p, hsa-miR-27b-3p, hsa-miR-6088, hsa-miR-3165, hsa-miR-4454, hsa-miR-548au-5p

microRNA set: replicative senescence (GO:0090399)
